GO term: dol-P-Man:Man(2)GlcN-acyl-PI alpha-1,2-mannosyltransferase activity
Species: Mus musculus
Database: Gene Ontology annotations
Description: Catalysis of the transfer of an alpha-D-mannosyl residue from dolichol-P-mannose to Man(2)-GlcN-acyl-PI, forming an alpha-(1->2)-D-mannosyl-D-mannose linkage. This transfers the third mannose to the GPI precursor.
Identifier: GO:0120564
Synonyms: glycosylphosphatidylinositol-mannosyltransferase III activity; GPI-MT-III activity
Parent terms: is a alpha-1,2-mannosyltransferase activity; is a GPI mannosyltransferase activity
Aspect: molecular function
Evidence codes: IEA electronic annotation; ISO sequence orthology

Genes annotated directly (1):
- Pigb (phosphatidylinositol glycan anchor biosynthesis, class B): enables, IEA; ISO
